Organism: Mus musculus
Source: Gene Ontology annotations
Aspect: cellular component
Evidence codes: IDA direct assay

Genes annotated directly (2):
- Shisa7 (shisa family member 7): located in, IDA PMID:29199957
- Shisa6 (shisa family member 6): located in, IDA PMID:26931375

Shown not to apply (1):
- Shisa7 : located in, IDA PMID:31601770

Further genes annotated to more specific terms (18):
Adgrb3 C1ql1 C1ql2 Chd4 Cntnap2 Elavl2 Grid2ip Grm4 Grn Itgb1 Mgll Ogt Plxna4 Plxnc1 Sema3a Sort1 Tmem240 Ywhah

GO term: asymmetric, glutamatergic, excitatory synapse
A neuron to neuron synapse with a postsynaptic density, that uses glutamate as a neurotransmitter and whose activity results in excitatory postsynaptic potentials.
Identifier: GO:0098985
Parent terms: is a asymmetric synapse; is a excitatory synapse; is a glutamatergic synapse
Child terms with annotated genes: cerebellar granule cell to Purkinje cell synapse (7); cerebellar climbing fiber to Purkinje cell synapse (11)
